Organism: Homo sapiens
Source: Harmonizome dataset MotifMap Predicted Transcription Factor Targets
Set type: transcription factor
Association: target gene-transcription factor associations predicted using known transcription factor binding site motifs
Measurement: association by computational motif search

Genes (166):
ADD2 AHI1-DT AKIRIN1 AKR1D1 ANKS1A AP2B1 AREG ARG2 ASPHD1 ATG16L2 ATP6V0C BABAM2 BARHL1 BNIP3L BTG2 C11orf87 C2CD4D CACNA1G CAPN12 CCDC124 CCIN CCN4 CD2AP CDKN1A CHMP1B
CLSTN2 CLSTN3 CMSS1 CRH CSTF3-DT CTNNA1 CYLD DAAM2 DBN1 DLX6 DNTTIP1 DSCC1 EFR3A EIF1 FAM131A FAM174A FAM222A FANCD2 FBXO34 FOS FOSB FOXD3 FOXP2 FUT1 GAPDHS
GDNF-AS1 GNB2 GPBP1 GPR3 GPR6 GRP H3C14 H4C8 HAUS2 HLF HOXC10 HRK HS3ST2 ID1 IKBKB IQCJ-SCHIP1 IRF6 KIAA1217 LANCL2 LEKR1 LGR5 LMO4 MAP1LC3A MBNL2 MED29
MEG3 MIR124-3 MIR132 MIR3175 MIR449C MIR4757 MIR9-1 MXD1 MXI1 MYC MYCBPAP MYH14 NAV2 NDRG4 NDUFV3 NEAT1 NFATC1 NOLC1 NPPC NR2E1 OXSR1 PACRGL PAK3 PALM2AKAP2 PAX6-AS1
PCK1 PDE4A PFAS PHACTR3 PLEKHA1 PLEKHO1 PNRC1 POLB POP4 PPARD PRMT5 PTPRU PVT1 QRICH1 RAB11B RAB25 RAD23A RAI1 RCN1 RGP1 RGS3 RING1 RIPOR1 RUNDC3A SCAMP5
SIDT2 SKIL SLAIN2 SLC18A2 SLC25A25 SLC25A37 SLC2A4 SPAG4 SPAG6 SPINK7 SPMIP5 SRRD SST ST7 STARD3NL SUV39H2 TMEM131L TMEM147 TMEM151A TMEM198 TMEM270 TOP1 TPP1 TRAF4 TRAK1
TRIB1 TRIM39 TRIP6 TSPAN7 TTC16 UBC UBN1 UCN UNK USP9X ZFAND2B ZFYVE27 ZMIZ1 ZNF410 ZNF473 ZNF574

Gene set: ATF3
activating transcription factor 3. This gene encodes a member of the mammalian activation transcription factor/cAMP responsive element-binding (CREB) protein family of transcription factors. This gene is induced by a variety of signals, including many of those encountered by cancer cells, and is involved in the complex process of cellular stress response. Multiple transcript variants encoding different isoforms have been found for this gene. It is possible that alternative splicing of this gene may be physiologically important in the regulation of target genes. [provided by RefSeq, Apr 2011] (NCBI Entrez Gene Database, 467)
